Set: Resolution Of AP Sites Via Multiple-Nucleotide Patch Replacement Pathway R-HSA-110373
Species: Homo sapiens
Database: Enrichr library Reactome 2022
Set type: genes taking part in a curated pathway
Resource: https://reactome.org/download-data

Genes (25):
- RFC4 (replication factor C subunit 4)
- RFC3 (replication factor C subunit 3)
- RPA3 (replication protein A3)
- RFC5 (replication factor C subunit 5)
- POLE2 (DNA polymerase epsilon 2, accessory subunit)
- POLD1 (DNA polymerase delta 1, catalytic subunit)
- PARP2 (poly(ADP-ribose) polymerase 2)
- PARP1 (poly(ADP-ribose) polymerase 1)
- PARG (poly(ADP-ribose) glycohydrolase)
- POLR1A (RNA polymerase I subunit A)
- POLD4 (DNA polymerase delta 4, accessory subunit)
- POLE4 (DNA polymerase epsilon 4, accessory subunit)
- POLG2 (DNA polymerase gamma 2, accessory subunit)
- POLD2 (DNA polymerase delta 2, accessory subunit)
- POLE3 (DNA polymerase epsilon 3, accessory subunit)
- PCNA (proliferating cell nuclear antigen)
- ADPRS (ADP-ribosylserine hydrolase)
- RFC2 (replication factor C subunit 2)
- FEN1 (flap structure-specific endonuclease 1)
- APEX1 (apurinic/apyrimidinic endodeoxyribonuclease 1)
- POLE (DNA polymerase epsilon, catalytic subunit)
- LRIG1 (leucine rich repeats and immunoglobulin like domains 1)
- POLR1B (RNA polymerase I subunit B)
- POLD3 (DNA polymerase delta 3, accessory subunit)
- SLC19A1 (solute carrier family 19 member 1)
